Tv2 neuroblast
Drosophila melanogaster, FlyBase phenotype annotations (phenotypic class, or the anatomical structure affected)

Neuroblast 2 of the ventral tritocerebrum. It displays serial homology to NB4-1 (Urbach et al., 2016). It delaminates in late embryonic stage 9 (Urbach et al., 2016).

Identifier: FBbt:00005978
Parent terms: is a ventral tritocerebral neuroblast

Genes whose perturbation gives this phenotype (1):
- vnd (ventral nervous system defective): vnd<6> (embryonic stage 11) PMID:17038517
